microRNA set: Epidermis
Species: Homo sapiens
Database: miEAA, TransmiR Tissues precursor

microRNAs (1300):
hsa-let-7a-2, hsa-let-7a-3, hsa-let-7b, hsa-let-7c, hsa-let-7e, hsa-let-7f-2, hsa-let-7g, hsa-let-7i, hsa-mir-1-1, hsa-mir-100, hsa-mir-101-1, hsa-mir-101-2, hsa-mir-10392, hsa-mir-10393, hsa-mir-10394, hsa-mir-10395, hsa-mir-10396a, hsa-mir-10397, hsa-mir-10398, hsa-mir-10399, hsa-mir-103a-1, hsa-mir-103a-2, hsa-mir-10400, hsa-mir-10522, hsa-mir-10523,
hsa-mir-10525, hsa-mir-10526, hsa-mir-10527, hsa-mir-106b, hsa-mir-107, hsa-mir-10a, hsa-mir-11181, hsa-mir-11399, hsa-mir-11401, hsa-mir-1178, hsa-mir-1179, hsa-mir-1180, hsa-mir-1181, hsa-mir-1182, hsa-mir-1183, hsa-mir-1184-1, hsa-mir-1184-2, hsa-mir-1184-3, hsa-mir-1197, hsa-mir-1199, hsa-mir-1200, hsa-mir-1203, hsa-mir-1204, hsa-mir-1205, hsa-mir-1206,
hsa-mir-1207, hsa-mir-12114, hsa-mir-12115, hsa-mir-12116, hsa-mir-12117, hsa-mir-12118, hsa-mir-12119, hsa-mir-12121, hsa-mir-12122, hsa-mir-12124, hsa-mir-12125, hsa-mir-12127, hsa-mir-12128, hsa-mir-12129, hsa-mir-12130, hsa-mir-12131, hsa-mir-12132, hsa-mir-12135, hsa-mir-12136, hsa-mir-1224, hsa-mir-1225, hsa-mir-1226, hsa-mir-1227, hsa-mir-1228, hsa-mir-1229,
hsa-mir-1231, hsa-mir-1233-1, hsa-mir-1233-2, hsa-mir-1234, hsa-mir-1236, hsa-mir-1237, hsa-mir-1238, hsa-mir-124-3, hsa-mir-1243, hsa-mir-1244-1, hsa-mir-1244-2, hsa-mir-1245a, hsa-mir-1245b, hsa-mir-1248, hsa-mir-1249, hsa-mir-1250, hsa-mir-1255a, hsa-mir-1255b-2, hsa-mir-1256, hsa-mir-125a, hsa-mir-125b-1, hsa-mir-125b-2, hsa-mir-1260b, hsa-mir-1264, hsa-mir-1265,
hsa-mir-1266, hsa-mir-1267, hsa-mir-1268a, hsa-mir-1268b, hsa-mir-1271, hsa-mir-1272, hsa-mir-1273c, hsa-mir-1276, hsa-mir-1277, hsa-mir-1278, hsa-mir-128-1, hsa-mir-128-2, hsa-mir-1281, hsa-mir-1282, hsa-mir-1284, hsa-mir-1285-1, hsa-mir-1286, hsa-mir-1287, hsa-mir-1288, hsa-mir-1289-1, hsa-mir-1289-2, hsa-mir-129-1, hsa-mir-129-2, hsa-mir-1290, hsa-mir-1291,
hsa-mir-1292, hsa-mir-1293, hsa-mir-1294, hsa-mir-1296, hsa-mir-1298, hsa-mir-1301, hsa-mir-1302-10, hsa-mir-1302-11, hsa-mir-1302-2, hsa-mir-1302-3, hsa-mir-1302-5, hsa-mir-1302-6, hsa-mir-1302-7, hsa-mir-1302-8, hsa-mir-1302-9, hsa-mir-1303, hsa-mir-1304, hsa-mir-1305, hsa-mir-1306, hsa-mir-1307, hsa-mir-130a, hsa-mir-130b, hsa-mir-132, hsa-mir-1322, hsa-mir-1324,
hsa-mir-133a-2, hsa-mir-1343, hsa-mir-135b, hsa-mir-137, hsa-mir-138-1, hsa-mir-139, hsa-mir-140, hsa-mir-141, hsa-mir-142, hsa-mir-143, hsa-mir-145, hsa-mir-1469, hsa-mir-146a, hsa-mir-146b, hsa-mir-1470, hsa-mir-147b, hsa-mir-148a, hsa-mir-148b, hsa-mir-149, hsa-mir-150, hsa-mir-151a, hsa-mir-152, hsa-mir-153-1, hsa-mir-1537, hsa-mir-1538,
hsa-mir-1539, hsa-mir-155, hsa-mir-15a, hsa-mir-15b, hsa-mir-16-1, hsa-mir-16-2, hsa-mir-17, hsa-mir-181a-1, hsa-mir-181a-2, hsa-mir-181b-1, hsa-mir-181b-2, hsa-mir-181c, hsa-mir-181d, hsa-mir-1825, hsa-mir-183, hsa-mir-184, hsa-mir-1843, hsa-mir-185, hsa-mir-186, hsa-mir-187, hsa-mir-188, hsa-mir-18a, hsa-mir-1908, hsa-mir-1909, hsa-mir-190a,
hsa-mir-190b, hsa-mir-191, hsa-mir-1910, hsa-mir-1911, hsa-mir-1912, hsa-mir-1913, hsa-mir-1914, hsa-mir-1915, hsa-mir-192, hsa-mir-193a, hsa-mir-193b, hsa-mir-194-2, hsa-mir-195, hsa-mir-196a-1, hsa-mir-196a-2, hsa-mir-196b, hsa-mir-1972-1, hsa-mir-1972-2, hsa-mir-1976, hsa-mir-199a-1, hsa-mir-199a-2, hsa-mir-199b, hsa-mir-19a, hsa-mir-19b-1, hsa-mir-200a,
hsa-mir-200b, hsa-mir-200c, hsa-mir-202, hsa-mir-203a, hsa-mir-205, hsa-mir-20a, hsa-mir-21, hsa-mir-210, hsa-mir-211, hsa-mir-2110, hsa-mir-2116, hsa-mir-2117, hsa-mir-212, hsa-mir-214, hsa-mir-216a, hsa-mir-218-1, hsa-mir-218-2, hsa-mir-219a-1, hsa-mir-219a-2, hsa-mir-219b, hsa-mir-22, hsa-mir-221, hsa-mir-222, hsa-mir-224, hsa-mir-2276,
hsa-mir-2277, hsa-mir-2278, hsa-mir-2355, hsa-mir-23a, hsa-mir-23b, hsa-mir-23c, hsa-mir-24-1, hsa-mir-24-2, hsa-mir-2467, hsa-mir-25, hsa-mir-2682, hsa-mir-26a-1, hsa-mir-26a-2, hsa-mir-26b, hsa-mir-27a, hsa-mir-27b, hsa-mir-28, hsa-mir-2861, hsa-mir-2909, hsa-mir-296, hsa-mir-298, hsa-mir-299, hsa-mir-29b-2, hsa-mir-29c, hsa-mir-301a,
hsa-mir-301b, hsa-mir-3064, hsa-mir-3065, hsa-mir-3074, hsa-mir-3085, hsa-mir-30a, hsa-mir-30b, hsa-mir-30c-1, hsa-mir-30d, hsa-mir-30e, hsa-mir-31, hsa-mir-3115, hsa-mir-3116-1, hsa-mir-3116-2, hsa-mir-3119-2, hsa-mir-3120, hsa-mir-3121, hsa-mir-3122, hsa-mir-3124, hsa-mir-3125, hsa-mir-3126, hsa-mir-3127, hsa-mir-3128, hsa-mir-3130-1, hsa-mir-3130-2,
hsa-mir-3131, hsa-mir-3132, hsa-mir-3133, hsa-mir-3134, hsa-mir-3135a, hsa-mir-3136, hsa-mir-3137, hsa-mir-3138, hsa-mir-3139, hsa-mir-3140, hsa-mir-3142, hsa-mir-3143, hsa-mir-3146, hsa-mir-3150a, hsa-mir-3150b, hsa-mir-3151, hsa-mir-3152, hsa-mir-3153, hsa-mir-3154, hsa-mir-3155a, hsa-mir-3155b, hsa-mir-3157, hsa-mir-3158-1, hsa-mir-3158-2, hsa-mir-3159,
hsa-mir-3160-1, hsa-mir-3161, hsa-mir-3162, hsa-mir-3163, hsa-mir-3164, hsa-mir-3165, hsa-mir-3166, hsa-mir-3167, hsa-mir-3170, hsa-mir-3173, hsa-mir-3174, hsa-mir-3175, hsa-mir-3176, hsa-mir-3177, hsa-mir-3178, hsa-mir-3179-1, hsa-mir-3179-2, hsa-mir-3179-3, hsa-mir-3179-4, hsa-mir-3180-1, hsa-mir-3180-2, hsa-mir-3180-3, hsa-mir-3180-4, hsa-mir-3180-5, hsa-mir-3181,
hsa-mir-3183, hsa-mir-3184, hsa-mir-3185, hsa-mir-3187, hsa-mir-3188, hsa-mir-3189, hsa-mir-3190, hsa-mir-3191, hsa-mir-3192, hsa-mir-3193, hsa-mir-3194, hsa-mir-3195, hsa-mir-3196, hsa-mir-3197, hsa-mir-3198-1, hsa-mir-3198-2, hsa-mir-3199-1, hsa-mir-3199-2, hsa-mir-32, hsa-mir-3200, hsa-mir-3201, hsa-mir-3202-1, hsa-mir-320a, hsa-mir-320b-1, hsa-mir-320b-2,
hsa-mir-320e, hsa-mir-323a, hsa-mir-324, hsa-mir-326, hsa-mir-329-1, hsa-mir-329-2, hsa-mir-330, hsa-mir-335, hsa-mir-338, hsa-mir-339, hsa-mir-33a, hsa-mir-33b, hsa-mir-340, hsa-mir-342, hsa-mir-345, hsa-mir-346, hsa-mir-34a, hsa-mir-34b, hsa-mir-34c, hsa-mir-3529, hsa-mir-3605, hsa-mir-3609, hsa-mir-361, hsa-mir-3610, hsa-mir-3611,
hsa-mir-3613, hsa-mir-3614, hsa-mir-3615, hsa-mir-3616, hsa-mir-3618, hsa-mir-3619, hsa-mir-362, hsa-mir-3620, hsa-mir-3621, hsa-mir-3622b, hsa-mir-3646, hsa-mir-3648-2, hsa-mir-3649, hsa-mir-3650, hsa-mir-3651, hsa-mir-3652, hsa-mir-3654, hsa-mir-3655, hsa-mir-3657, hsa-mir-3658, hsa-mir-3659, hsa-mir-365a, hsa-mir-365b, hsa-mir-3661, hsa-mir-3662,
hsa-mir-3663, hsa-mir-3664, hsa-mir-3665, hsa-mir-3666, hsa-mir-3671, hsa-mir-3677, hsa-mir-3678, hsa-mir-3680-1, hsa-mir-3680-2, hsa-mir-3682, hsa-mir-3684, hsa-mir-3686, hsa-mir-3688-2, hsa-mir-3691, hsa-mir-3692, hsa-mir-370, hsa-mir-3714, hsa-mir-374a, hsa-mir-374b, hsa-mir-375, hsa-mir-378a, hsa-mir-378d-2, hsa-mir-378e, hsa-mir-378h, hsa-mir-378i,
hsa-mir-378j, hsa-mir-379, hsa-mir-380, hsa-mir-383, hsa-mir-3908, hsa-mir-3909, hsa-mir-3912, hsa-mir-3913-1, hsa-mir-3913-2, hsa-mir-3914-2, hsa-mir-3917, hsa-mir-3918, hsa-mir-3921, hsa-mir-3922, hsa-mir-3925, hsa-mir-3926-1, hsa-mir-3928, hsa-mir-3929, hsa-mir-3934, hsa-mir-3935, hsa-mir-3936, hsa-mir-3939, hsa-mir-3940, hsa-mir-3941, hsa-mir-3942,
hsa-mir-3943, hsa-mir-3944, hsa-mir-3960, hsa-mir-3972, hsa-mir-3973, hsa-mir-3978, hsa-mir-411, hsa-mir-421, hsa-mir-423, hsa-mir-425, hsa-mir-4254, hsa-mir-4256, hsa-mir-4257, hsa-mir-4258, hsa-mir-4259, hsa-mir-4260, hsa-mir-4263, hsa-mir-4266, hsa-mir-4267, hsa-mir-4274, hsa-mir-4276, hsa-mir-4279, hsa-mir-4281, hsa-mir-4282, hsa-mir-4284,
hsa-mir-4285, hsa-mir-4287, hsa-mir-4289, hsa-mir-429, hsa-mir-4290, hsa-mir-4293, hsa-mir-4295, hsa-mir-4296, hsa-mir-4298, hsa-mir-4301, hsa-mir-4304, hsa-mir-4306, hsa-mir-4308, hsa-mir-4309, hsa-mir-4310, hsa-mir-4311, hsa-mir-4312, hsa-mir-4314, hsa-mir-4315-1, hsa-mir-4315-2, hsa-mir-4316, hsa-mir-4317, hsa-mir-4319, hsa-mir-4320, hsa-mir-4322,
hsa-mir-4323, hsa-mir-4324, hsa-mir-4326, hsa-mir-4329, hsa-mir-4420, hsa-mir-4421, hsa-mir-4422, hsa-mir-4424, hsa-mir-4425, hsa-mir-4426, hsa-mir-4434, hsa-mir-4435-1, hsa-mir-4435-2, hsa-mir-4436b-1, hsa-mir-4438, hsa-mir-4439, hsa-mir-4440, hsa-mir-4441, hsa-mir-4443, hsa-mir-4444-1, hsa-mir-4447, hsa-mir-4448, hsa-mir-4449, hsa-mir-4450, hsa-mir-4451,
hsa-mir-4453, hsa-mir-4458, hsa-mir-4467, hsa-mir-4469, hsa-mir-4470, hsa-mir-4473, hsa-mir-4474, hsa-mir-4476, hsa-mir-4477a, hsa-mir-4477b, hsa-mir-4478, hsa-mir-4479, hsa-mir-448, hsa-mir-4480, hsa-mir-4481, hsa-mir-4482, hsa-mir-4485, hsa-mir-4487, hsa-mir-4488, hsa-mir-4489, hsa-mir-4490, hsa-mir-4492, hsa-mir-4498, hsa-mir-4499, hsa-mir-449a,
hsa-mir-449b, hsa-mir-449c, hsa-mir-4500, hsa-mir-4501, hsa-mir-4503, hsa-mir-4504, hsa-mir-4505, hsa-mir-4506, hsa-mir-4508, hsa-mir-450a-1, hsa-mir-450a-2, hsa-mir-450b, hsa-mir-4511, hsa-mir-4512, hsa-mir-4513, hsa-mir-4514, hsa-mir-4515, hsa-mir-4516, hsa-mir-4517, hsa-mir-4518, hsa-mir-4519, hsa-mir-452, hsa-mir-4520-1, hsa-mir-4520-2, hsa-mir-4521,
hsa-mir-4522, hsa-mir-4523, hsa-mir-4525, hsa-mir-4526, hsa-mir-4527, hsa-mir-4528, hsa-mir-4529, hsa-mir-4530, hsa-mir-4531, hsa-mir-4533, hsa-mir-4534, hsa-mir-4535, hsa-mir-454, hsa-mir-4540, hsa-mir-455, hsa-mir-4632, hsa-mir-4633, hsa-mir-4636, hsa-mir-4637, hsa-mir-4638, hsa-mir-4639, hsa-mir-4640, hsa-mir-4641, hsa-mir-4642, hsa-mir-4644,
hsa-mir-4645, hsa-mir-4646, hsa-mir-4647, hsa-mir-4648, hsa-mir-4649, hsa-mir-4651, hsa-mir-4652, hsa-mir-4653, hsa-mir-4654, hsa-mir-4655, hsa-mir-4656, hsa-mir-4657, hsa-mir-4658, hsa-mir-4659a, hsa-mir-4660, hsa-mir-4663, hsa-mir-4664, hsa-mir-4665, hsa-mir-4666a, hsa-mir-4667, hsa-mir-4668, hsa-mir-4669, hsa-mir-4671, hsa-mir-4672, hsa-mir-4673,
hsa-mir-4674, hsa-mir-4677, hsa-mir-4680, hsa-mir-4681, hsa-mir-4683, hsa-mir-4684, hsa-mir-4685, hsa-mir-4686, hsa-mir-4687, hsa-mir-4688, hsa-mir-4689, hsa-mir-4690, hsa-mir-4691, hsa-mir-4692, hsa-mir-4695, hsa-mir-4696, hsa-mir-4698, hsa-mir-4699, hsa-mir-4701, hsa-mir-4706, hsa-mir-4707, hsa-mir-4709, hsa-mir-4710, hsa-mir-4712, hsa-mir-4714,
hsa-mir-4715, hsa-mir-4716, hsa-mir-4720, hsa-mir-4721, hsa-mir-4722, hsa-mir-4723, hsa-mir-4724, hsa-mir-4725, hsa-mir-4726, hsa-mir-4727, hsa-mir-4728, hsa-mir-4729, hsa-mir-4730, hsa-mir-4731, hsa-mir-4733, hsa-mir-4734, hsa-mir-4736, hsa-mir-4738, hsa-mir-4739, hsa-mir-4740, hsa-mir-4741, hsa-mir-4742, hsa-mir-4743, hsa-mir-4744, hsa-mir-4745,
hsa-mir-4747, hsa-mir-4748, hsa-mir-4749, hsa-mir-4750, hsa-mir-4751, hsa-mir-4753, hsa-mir-4754, hsa-mir-4755, hsa-mir-4757, hsa-mir-4758, hsa-mir-4759, hsa-mir-4760, hsa-mir-4761, hsa-mir-4762, hsa-mir-4763, hsa-mir-4764, hsa-mir-4765, hsa-mir-4766, hsa-mir-4767, hsa-mir-4768, hsa-mir-4769, hsa-mir-4771-1, hsa-mir-4771-2, hsa-mir-4774, hsa-mir-4775,
hsa-mir-4776-2, hsa-mir-4777, hsa-mir-4779, hsa-mir-4780, hsa-mir-4781, hsa-mir-4782, hsa-mir-4783, hsa-mir-4784, hsa-mir-4785, hsa-mir-4786, hsa-mir-4787, hsa-mir-4788, hsa-mir-4793, hsa-mir-4794, hsa-mir-4795, hsa-mir-4796, hsa-mir-4797, hsa-mir-4798, hsa-mir-4799, hsa-mir-4800, hsa-mir-4801, hsa-mir-4802, hsa-mir-4803, hsa-mir-4804, hsa-mir-483,
hsa-mir-484, hsa-mir-486-1, hsa-mir-489, hsa-mir-497, hsa-mir-4999, hsa-mir-499a, hsa-mir-5001, hsa-mir-5003, hsa-mir-5004, hsa-mir-5006, hsa-mir-5008, hsa-mir-5009, hsa-mir-500a, hsa-mir-500b, hsa-mir-501, hsa-mir-5010, hsa-mir-502, hsa-mir-504, hsa-mir-5047, hsa-mir-505, hsa-mir-5087, hsa-mir-5088, hsa-mir-5089, hsa-mir-5090, hsa-mir-5091,
hsa-mir-5092, hsa-mir-5093, hsa-mir-5094, hsa-mir-511, hsa-mir-5187, hsa-mir-5188, hsa-mir-5189, hsa-mir-5190, hsa-mir-5191, hsa-mir-5192, hsa-mir-5193, hsa-mir-5196, hsa-mir-521-1, hsa-mir-522, hsa-mir-532, hsa-mir-542, hsa-mir-544b, hsa-mir-545, hsa-mir-548a-3, hsa-mir-548aa-2, hsa-mir-548ac, hsa-mir-548ah, hsa-mir-548ai, hsa-mir-548ak, hsa-mir-548al,
hsa-mir-548am, hsa-mir-548an, hsa-mir-548aq, hsa-mir-548ar, hsa-mir-548at, hsa-mir-548av, hsa-mir-548aw, hsa-mir-548ax, hsa-mir-548ay, hsa-mir-548b, hsa-mir-548bb, hsa-mir-548c, hsa-mir-548d-1, hsa-mir-548d-2, hsa-mir-548e, hsa-mir-548f-1, hsa-mir-548f-3, hsa-mir-548h-3, hsa-mir-548h-5, hsa-mir-548j, hsa-mir-548k, hsa-mir-548l, hsa-mir-548n, hsa-mir-548o-2, hsa-mir-548q,
hsa-mir-548s, hsa-mir-548t, hsa-mir-548u, hsa-mir-548v, hsa-mir-548x-2, hsa-mir-548z, hsa-mir-550a-1, hsa-mir-550a-2, hsa-mir-550a-3, hsa-mir-551a, hsa-mir-551b, hsa-mir-553, hsa-mir-554, hsa-mir-555, hsa-mir-556, hsa-mir-5571, hsa-mir-5572, hsa-mir-5579, hsa-mir-558, hsa-mir-5581, hsa-mir-5582, hsa-mir-5583-2, hsa-mir-5584, hsa-mir-5585, hsa-mir-5586,
hsa-mir-5587, hsa-mir-5588, hsa-mir-559, hsa-mir-561, hsa-mir-562, hsa-mir-564, hsa-mir-567, hsa-mir-568, hsa-mir-5680, hsa-mir-5682, hsa-mir-5684, hsa-mir-5687, hsa-mir-5688, hsa-mir-5689, hsa-mir-569, hsa-mir-5690, hsa-mir-5691, hsa-mir-5692b, hsa-mir-5692c-2, hsa-mir-5694, hsa-mir-5695, hsa-mir-5696, hsa-mir-5697, hsa-mir-5698, hsa-mir-5699,
hsa-mir-570, hsa-mir-5700, hsa-mir-5702, hsa-mir-5703, hsa-mir-5704, hsa-mir-5706, hsa-mir-5708, hsa-mir-571, hsa-mir-572, hsa-mir-573, hsa-mir-574, hsa-mir-575, hsa-mir-576, hsa-mir-577, hsa-mir-578, hsa-mir-5787, hsa-mir-579, hsa-mir-580, hsa-mir-581, hsa-mir-582, hsa-mir-583, hsa-mir-584, hsa-mir-585, hsa-mir-586, hsa-mir-588,
hsa-mir-589, hsa-mir-590, hsa-mir-591, hsa-mir-592, hsa-mir-593, hsa-mir-596, hsa-mir-597, hsa-mir-598, hsa-mir-600, hsa-mir-601, hsa-mir-604, hsa-mir-605, hsa-mir-606, hsa-mir-6068, hsa-mir-6069, hsa-mir-607, hsa-mir-6070, hsa-mir-6073, hsa-mir-6075, hsa-mir-6076, hsa-mir-6077, hsa-mir-6079, hsa-mir-608, hsa-mir-6080, hsa-mir-6081,
hsa-mir-6084, hsa-mir-6086, hsa-mir-6089-2, hsa-mir-609, hsa-mir-6090, hsa-mir-611, hsa-mir-612, hsa-mir-6124, hsa-mir-6125, hsa-mir-6129, hsa-mir-613, hsa-mir-6133, hsa-mir-6134, hsa-mir-614, hsa-mir-615, hsa-mir-616, hsa-mir-6165, hsa-mir-617, hsa-mir-618, hsa-mir-619, hsa-mir-620, hsa-mir-621, hsa-mir-623, hsa-mir-624, hsa-mir-625,
hsa-mir-626, hsa-mir-628, hsa-mir-629, hsa-mir-630, hsa-mir-632, hsa-mir-634, hsa-mir-635, hsa-mir-636, hsa-mir-637, hsa-mir-638, hsa-mir-639, hsa-mir-640, hsa-mir-641, hsa-mir-643, hsa-mir-644a, hsa-mir-646, hsa-mir-647, hsa-mir-648, hsa-mir-6499, hsa-mir-6500, hsa-mir-6501, hsa-mir-6502, hsa-mir-6504, hsa-mir-6505, hsa-mir-6506,
hsa-mir-6508, hsa-mir-6509, hsa-mir-6510, hsa-mir-6511a-1, hsa-mir-6511a-2, hsa-mir-6511a-3, hsa-mir-6511a-4, hsa-mir-6511b-1, hsa-mir-6511b-2, hsa-mir-6512, hsa-mir-6513, hsa-mir-6514, hsa-mir-6515, hsa-mir-6516, hsa-mir-652, hsa-mir-6529, hsa-mir-653, hsa-mir-657, hsa-mir-658, hsa-mir-659, hsa-mir-660, hsa-mir-661, hsa-mir-663a, hsa-mir-663b, hsa-mir-664a,
hsa-mir-664b, hsa-mir-6715a, hsa-mir-6716, hsa-mir-6717, hsa-mir-6718, hsa-mir-6719, hsa-mir-6721, hsa-mir-6726, hsa-mir-6727, hsa-mir-6728, hsa-mir-6729, hsa-mir-6730, hsa-mir-6731, hsa-mir-6732, hsa-mir-6733, hsa-mir-6734, hsa-mir-6735, hsa-mir-6736, hsa-mir-6737, hsa-mir-6738, hsa-mir-6739, hsa-mir-6740, hsa-mir-6741, hsa-mir-6742, hsa-mir-6743,
hsa-mir-6744, hsa-mir-6745, hsa-mir-6746, hsa-mir-6747, hsa-mir-6748, hsa-mir-6749, hsa-mir-675, hsa-mir-6750, hsa-mir-6751, hsa-mir-6752, hsa-mir-6753, hsa-mir-6754, hsa-mir-6755, hsa-mir-6756, hsa-mir-6757, hsa-mir-6758, hsa-mir-6759, hsa-mir-676, hsa-mir-6760, hsa-mir-6761, hsa-mir-6762, hsa-mir-6763, hsa-mir-6764, hsa-mir-6765, hsa-mir-6766,
hsa-mir-6767, hsa-mir-6768, hsa-mir-6769a, hsa-mir-6769b, hsa-mir-6770-1, hsa-mir-6770-2, hsa-mir-6770-3, hsa-mir-6771, hsa-mir-6772, hsa-mir-6773, hsa-mir-6774, hsa-mir-6775, hsa-mir-6776, hsa-mir-6777, hsa-mir-6778, hsa-mir-6779, hsa-mir-6780a, hsa-mir-6780b, hsa-mir-6781, hsa-mir-6782, hsa-mir-6783, hsa-mir-6784, hsa-mir-6785, hsa-mir-6786, hsa-mir-6787,
hsa-mir-6788, hsa-mir-6789, hsa-mir-6790, hsa-mir-6791, hsa-mir-6792, hsa-mir-6793, hsa-mir-6794, hsa-mir-6795, hsa-mir-6796, hsa-mir-6797, hsa-mir-6798, hsa-mir-6799, hsa-mir-6800, hsa-mir-6801, hsa-mir-6802, hsa-mir-6803, hsa-mir-6804, hsa-mir-6805, hsa-mir-6806, hsa-mir-6807, hsa-mir-6808, hsa-mir-6809, hsa-mir-6810, hsa-mir-6811, hsa-mir-6812,
hsa-mir-6813, hsa-mir-6814, hsa-mir-6815, hsa-mir-6816, hsa-mir-6817, hsa-mir-6818, hsa-mir-6819, hsa-mir-6820, hsa-mir-6821, hsa-mir-6822, hsa-mir-6823, hsa-mir-6824, hsa-mir-6825, hsa-mir-6826, hsa-mir-6827, hsa-mir-6828, hsa-mir-6829, hsa-mir-6830, hsa-mir-6831, hsa-mir-6832, hsa-mir-6833, hsa-mir-6834, hsa-mir-6835, hsa-mir-6836, hsa-mir-6837,
hsa-mir-6838, hsa-mir-6839, hsa-mir-6840, hsa-mir-6841, hsa-mir-6842, hsa-mir-6843, hsa-mir-6844, hsa-mir-6845, hsa-mir-6846, hsa-mir-6847, hsa-mir-6848, hsa-mir-6849, hsa-mir-6850, hsa-mir-6851, hsa-mir-6852, hsa-mir-6853, hsa-mir-6854, hsa-mir-6855, hsa-mir-6856, hsa-mir-6857, hsa-mir-6858, hsa-mir-6859-1, hsa-mir-6859-3, hsa-mir-6859-4, hsa-mir-6860,
hsa-mir-6861, hsa-mir-6862-1, hsa-mir-6862-2, hsa-mir-6863, hsa-mir-6864, hsa-mir-6865, hsa-mir-6866, hsa-mir-6867, hsa-mir-6868, hsa-mir-6869, hsa-mir-6870, hsa-mir-6871, hsa-mir-6872, hsa-mir-6873, hsa-mir-6874, hsa-mir-6875, hsa-mir-6876, hsa-mir-6877, hsa-mir-6878, hsa-mir-6879, hsa-mir-6880, hsa-mir-6881, hsa-mir-6882, hsa-mir-6883, hsa-mir-6884,
hsa-mir-6885, hsa-mir-6886, hsa-mir-6887, hsa-mir-6888, hsa-mir-6889, hsa-mir-6890, hsa-mir-6891, hsa-mir-6892, hsa-mir-6893, hsa-mir-6894, hsa-mir-6895, hsa-mir-7-1, hsa-mir-7-3, hsa-mir-708, hsa-mir-7106, hsa-mir-7107, hsa-mir-7108, hsa-mir-7109, hsa-mir-711, hsa-mir-7110, hsa-mir-7111, hsa-mir-7112, hsa-mir-7113, hsa-mir-7114, hsa-mir-7150,
hsa-mir-7151, hsa-mir-7153, hsa-mir-7155, hsa-mir-7156, hsa-mir-7157, hsa-mir-7161, hsa-mir-7162, hsa-mir-718, hsa-mir-744, hsa-mir-758, hsa-mir-759, hsa-mir-760, hsa-mir-761, hsa-mir-762, hsa-mir-764, hsa-mir-765, hsa-mir-766, hsa-mir-769, hsa-mir-770, hsa-mir-7703, hsa-mir-7704, hsa-mir-7705, hsa-mir-7706, hsa-mir-7843, hsa-mir-7844,
hsa-mir-7845, hsa-mir-7846, hsa-mir-7847, hsa-mir-7848, hsa-mir-7850, hsa-mir-7851, hsa-mir-7854, hsa-mir-7855, hsa-mir-7856, hsa-mir-7974, hsa-mir-7976, hsa-mir-7977, hsa-mir-7978, hsa-mir-802, hsa-mir-8053, hsa-mir-8055, hsa-mir-8057, hsa-mir-8059, hsa-mir-8063, hsa-mir-8064, hsa-mir-8066, hsa-mir-8067, hsa-mir-8070, hsa-mir-8072, hsa-mir-8073,
hsa-mir-8075, hsa-mir-8077, hsa-mir-8078, hsa-mir-8082, hsa-mir-8085, hsa-mir-8086, hsa-mir-8089, hsa-mir-873, hsa-mir-874, hsa-mir-876, hsa-mir-877, hsa-mir-885, hsa-mir-887, hsa-mir-9-1, hsa-mir-9-2, hsa-mir-9-3, hsa-mir-921, hsa-mir-922, hsa-mir-924, hsa-mir-92a-1, hsa-mir-92b, hsa-mir-93, hsa-mir-933, hsa-mir-935, hsa-mir-936,
hsa-mir-937, hsa-mir-938, hsa-mir-939, hsa-mir-940, hsa-mir-941-1, hsa-mir-941-2, hsa-mir-941-3, hsa-mir-941-4, hsa-mir-941-5, hsa-mir-942, hsa-mir-943, hsa-mir-944, hsa-mir-95, hsa-mir-96, hsa-mir-98, hsa-mir-9851, hsa-mir-9898, hsa-mir-9899, hsa-mir-9900, hsa-mir-9902-1, hsa-mir-9902-2, hsa-mir-9903, hsa-mir-9986, hsa-mir-99a, hsa-mir-99b
